Disease: Machado-Joseph disease
Species: Saccharomyces cerevisiae S288C
Database: Alliance of Genome Resources disease annotations
Description: An autosomal dominant cerebellar ataxia that is characterized by slow degeneration of the hindbrain and has material basis in expansion of CAG triplet repeats (glutamine) in the ATXN3 gene.
Identifier: DOID:1440
Synonyms: autosomal dominant striatonigral degeneration; Azorean ataxia; Azorean disease; Azorean Neurologic Disease; Joseph Azorean Disease; Joseph Disease
Parent terms: is a autosomal dominant cerebellar ataxia
Evidence codes: IEA electronic annotation

Associated genes (4):
- VPS30 (beclin 1): marker via orthology, IEA based on BECN1 (Hsa)
- YMR084W (putative glutamine--fructose-6-phosphate transaminase): implicated via orthology, IEA based on gfat-1 (Cel)
- GFA1 (glutamine--fructose-6-phosphate transaminase (isomerizing) GFA1): implicated via orthology, IEA based on gfat-1 (Cel)
- YMR085W (uncharacterized protein): implicated via orthology, IEA based on gfat-1 (Cel)
